# Schmorl's nodes

Organism: Homo sapiens
Source: DisGeNET, all sources
Class: Disease or Syndrome

Score 0.1 to 0.3 (2):
COL2A1, COL9A1

Score below 0.1, mostly text-mined (9):
CALM1 DCT IGF1R RANBP2 TRP-AGG2-6 VDR CILP MMP20 ADAMTS5

UMLS: C0410632
